node of Ranvier
Canis lupus familiaris, Gene Ontology annotations

An axon part that is a gap in the myelin where voltage-gated sodium channels cluster and saltatory conduction is executed.

Identifier: GO:0033268
Parent terms: is a cellular anatomical structure; part of main axon
Aspect: cellular component
Evidence codes: IEA electronic annotation; ISS sequence or structural similarity

Genes annotated directly (1):
- MYOC (myocilin): located in, ISS; IEA

Genes annotated directly: located in, IEA (7):
- DAG1 (dystroglycan 1)
- HAPLN2 (hyaluronan and proteoglycan link protein 2)
- CNTN2 (contactin 2)
- DLG1 (discs large MAGUK scaffold protein 1)
- SCN1A (sodium voltage-gated channel alpha subunit 1)
- KCNQ3 (potassium voltage-gated channel subfamily Q member 3)
- SCN9A (sodium voltage-gated channel alpha subunit 9)
